Organism: Homo sapiens
Source: Orphanet rare diseases and associated genes

Associated genes (1):
- PRKAR1B (protein kinase cAMP-dependent type I regulatory subunit beta): disease-causing germline mutation(s), PMID:24722252 PMID:25108559

Disease: PRKAR1B-related neurodegenerative dementia with intermediate filaments
A rare, genetic neurodegenerative disease characterized by dementia and mild parkinsonism with poor levodopa response. Presenting clinical manifestations are memory problems, short attention span, disorientation, language impairment, rigidity, bradykinesia, postural instability and behavioral changes, including apathy, anxiety and delusions.
Identifier: ORPHA:412066
Parent terms: is a Genetic neurodegenerative disease with dementia; is a Neurodegenerative disease with dementia
